Organism: Homo sapiens
Source: miEAA, NPInter mature

microRNAs (3):
- hsa-miR-182-3p
- hsa-miR-877-3p
- hsa-miR-26a-2-3p

microRNA set: RLF
